Lissencephaly gene (LIS1) in neuronal migration and development
Mus musculus, NCI-Nature Pathway Interaction Database, Enrichment Map gene sets

Note: members projected from human orthologs

Genes (24):
- Ywhae (tyrosine 3-monooxygenase/tryptophan 5-monooxygenase activation protein, epsilon polypeptide)
- Pafah1b3 (platelet-activating factor acetylhydrolase, isoform 1b, subunit 3)
- Abl1 (Abl proto-oncogene 1, non-receptor tyrosine kinase)
- Reln (reelin)
- Rhoa (ras homolog family member A)
- Pafah1b2 (platelet-activating factor acetylhydrolase, isoform 1b, subunit 2)
- Katna1 (katanin p60 (ATPase-containing) subunit A1)
- Ndel1 (nudE neurodevelopment protein 1 like 1)
- Pafah1b1 (platelet-activating factor acetylhydrolase, isoform 1b, subunit 1)
- Iqgap1 (IQ motif containing GTPase activating protein 1)
- Dcx (doublecortin)
- Ppp2r5d (protein phosphatase 2, regulatory subunit B', delta)
- Dab1 (disabled 1)
- Map1b (microtubule-associated protein 1B)
- Lrpap1 (low density lipoprotein receptor-related protein associated protein 1)
- Cdk5 (cyclin dependent kinase 5)
- Clip1 (CAP-GLY domain containing linker protein 1)
- Cdk5r1 (cyclin dependent kinase 5, regulatory subunit 1)
- Nudc (nudC nuclear distribution protein)
- Dync1h1 (dynein cytoplasmic 1 heavy chain 1)
- Rac1 (Rac family small GTPase 1)
- Pla2g7 (phospholipase A2, group VII (platelet-activating factor acetylhydrolase, plasma))
- Vldlr (very low density lipoprotein receptor)
- Cdk5r2 (cyclin dependent kinase 5, regulatory subunit 2)
